# PD219076

Organism: Homo sapiens
Source: Probes & Drugs

Targets (11):
- AURKA (aurora kinase A): biochemical pActivity 6.43
- AURKB (aurora kinase B): biochemical pActivity 7.75
- BRAF (B-Raf proto-oncogene, serine/threonine kinase): biochemical pActivity 7.4
- CSF1R (colony stimulating factor 1 receptor): biochemical pActivity 7.7
- FGFR2 (fibroblast growth factor receptor 2): biochemical pActivity 7.26
- FLT1 (fms related receptor tyrosine kinase 1): biochemical pActivity 9.3
- FLT4 (fms related receptor tyrosine kinase 4): biochemical pActivity 8.7
- KDR (kinase insert domain receptor): biochemical pActivity 9.32
- LCK (LCK proto-oncogene, Src family tyrosine kinase): biochemical pActivity 7.42
- MET (MET proto-oncogene, receptor tyrosine kinase): biochemical pActivity 6.35
- TEK (TEK receptor tyrosine kinase): biochemical pActivity 6.24
